cytochrome-b5 reductase activity, acting on NAD(P)H
Aspergillus nidulans FGSC A4, Gene Ontology annotations

Catalysis of the reaction: 2 Fe(III)-[cytochrome b5] + NAD(P)H = 2 Fe(II)-[cytochrome b5] + NAD(P)+ + H+.

Identifier: GO:0004128
Parent terms: is a oxidoreductase activity, acting on NAD(P)H, heme protein as acceptor
Child terms with annotated genes: cytochrome-b5 reductase activity, acting on NADH (4)
Aspect: molecular function
Evidence codes: IBA biological aspect of ancestor; IEA electronic annotation; ISS sequence or structural similarity

Genes annotated directly (3):
- mcr1: enables, IBA
- cbr1: enables, IEA; ISS
- ANIA_06386 (cytochrome b5 reductase family protein): enables, IBA

Further genes annotated to more specific terms (1):
- ANIA_08920 (uncharacterized protein)
